Organism: Homo sapiens
Source: Harmonizome dataset GeneRIF Biological Term Annotations
Set type: biological term
Association: gene-biological term associations from literature-supported statements describing functions of genes
Measurement: association by literature curation

Genes (30):
ABCC6, ACTN3, CLCN1, CNR1, ELN, FBLN5, FHOD1, HMGCR, IGF1, IL10, IL6, INS, KDR, LIPC, MAPT, MMP14, MSTN, NEWENTRY, NPPB, PPARGC1A, ROCK1, RUNX2, SCN10A, TCF7L2, TPM2,
TPM3, TRPV1, UCHL1, YAP1, YY1

Gene list: fibre
